# adult fruitless pIP-g neuron

Organism: Drosophila melanogaster
Source: Alliance of Genome Resources curated wild-type expression

Adult fruitless neuron that develops from neuroblast DM5 (Ren et al., 2016) and has its cell body in the posterior inferior protocerebrum (Cachero et al., 2010). There are approximately 12 of these cells per hemisphere (Ren et al., 2016).

Genes expressed here (1):
- fru (fruitless): (adult stage, in situ reporter) PMID:20832311; (adult stage, in situ reporter) PMID:27618265

Identifier: FBbt:00110491
Synonyms: fru-pIP-g; pIP-g neuron
Parent terms: is a supraesophageal ganglion neuron; is a fruitless expressing neuron; is a adult DM5 lineage neuron
Child terms with annotated genes: adult fruitless pIP-j neuron (1)
